# flutamide

Organism: Homo sapiens
Source: DSigDB
Evidence: approved drug, PubChem bioassay activity

Targets (14):
- ABCB1 (ATP binding cassette subfamily B member 1)
- AR (androgen receptor): IC50 0.154 uM; IC50 0.58 uM; IC50 1.0 uM; Ki 1.3 uM
- CYP19A1 (cytochrome P450 family 19 subfamily A member 1): Potency 62.8753 uM
- CYP1A2 (cytochrome P450 family 1 subfamily A member 2)
- CYP2C19 (cytochrome P450 family 2 subfamily C member 19)
- CYP2C9 (cytochrome P450 family 2 subfamily C member 9)
- CYP3A4 (cytochrome P450 family 3 subfamily A member 4)
- ESR1 (estrogen receptor 1): ER Potency (uM) 27.644 uM; Potency 29.8493 uM; Potency 48.9662 uM; Potency 49.9437 uM
- HTR6 (5-hydroxytryptamine receptor 6): IC50 17.814 uM
- INS (insulin)
- NFE2L2 (NFE2 like bZIP transcription factor 2): Potency 19.3312 uM; Potency 23.7083 uM; Ratio Potency (uM) 26.6011 uM; Ratio Potency (uM) 35.7211 uM
- NR1I2 (nuclear receptor subfamily 1 group I member 2): Potency 11.2202 uM
- RORC (RAR related orphan receptor C): Potency 23.7101 uM
- TDP1 (tyrosyl-DNA phosphodiesterase 1): Potency 8.4144 uM; Potency 9.2 uM; Potency 11.2202 uM; Potency 11.5821 uM
